Phenotype: abnormal pulmonary acinus morphology
Species: Mus musculus
Database: Mouse Genome Informatics, Mammalian Phenotype annotations of single-gene genotypes
Description: any structural anomaly of the part of the airway consisting of a respiratory bronchiole and all of its branches
Identifier: MP:0010911
Synonyms: abnormal primary pulmonary lobule morphology; abnormal respiratory lobule morphology
Parent terms: is a abnormal pulmonary alveolar system morphology
Child terms with annotated genes: emphysema (39); abnormal pulmonary alveolus morphology (248); abnormal pulmonary alveolar duct morphology (14); abnormal respiratory bronchiole morphology (5); abnormal pulmonary interalveolar septum morphology (54); abnormal pulmonary alveolar sac morphology (13)

Genes whose perturbation gives this phenotype (8):
- Nkx2-1 (NK2 homeobox 1): Nkx2-1<tm1Jaw>/Nkx2-1<tm1Jaw> PMID:12829717
- Rgn (regucalcin): Rgn<tm1Aish>/Y PMID:14989739
- Lox (lysyl oxidase): Lox<tm1Soin>/Lox<tm1Soin> PMID:16192629
- Fgfr2 (fibroblast growth factor receptor 2): Fgfr2<tm2.3Dsn>/Fgfr2<+> PMID:11274405
- Hoxa5 (homeobox A5): Hoxa5<tm1Rob>/Hoxa5<tm1Rob> PMID:9441679
- Rab38 (RAB38, member RAS oncogene family): Rab38<cht>/Rab38<cht> PMID:18832574; Rab38<tm1.1Ics>/Rab38<tm1.1Ics> PMID:31399401
- Tcf21 (transcription factor 21): Tcf21<tm1Jrt>/Tcf21<tm1Jrt> PMID:10572052
- Egfr (epidermal growth factor receptor): Egfr<tm1Rdk>/Egfr<tm1Rdk> PMID:9205141

Further genes annotated to more specific terms (269):
Mus81 Foxf1 Pcnt Fstl1 Hnrnpa3 Dph1 Dmrt2 Epas1 Abcg1 Glce Atxn1l Prop1 Hif3a Esr2 Timp3 Cebpg Atg101 Cxcr4 Hopx Col27a1 Npas3 Oga Srsf5 Pax3 Fbln1
Lyst Dock1 Borcs5 Pthlh Gcn1 Trps1 Zswim8 Gli2 Madd Mymx Hikeshi Tmem38b bd Pdpn Flna Cited2 Meg3 Rarb Polb Nr3c1 Lmnb1 Grin1 Adra2b Tlr4 Itga8
Hspa5 Irx1 Fbxw7 Lyz2 Dbnl Abca1 Hmgn5 Chd2 Slit3 Fendrr Ctsa Fam20a Asah1 Kmt5b Tshz3 Kdm6b Atp23 Ezh2 Msn Slc27a4 Mapk6 Cic Crh Ror1 Vegfa
Lrp4 Tns3 Abca12 Tgfb3 Psen2 Loxl3 Cux1 Lpo Grb10 Ctcf Spta1 Rassf9 Wfdc2 Dusp1 Npc2 Ecel1 Mex3c Sftpc Mcrip1 Syne1 Golga2 Dspp Ptges3 Cav1 Hhip
Ccn2 Abca3 Bpnt2 Trip11 Wt1 Edn2 Fbn1 Pla2g15 Nos3 Gskip Foxp2 Ndst1 Nabp2 Serpina1 Mrap Hbegf Slc35c1 Plagl1 Igf1r Csf2 Lrrk2 Pald1 Rcn3 Prdx6 Hs6st1
Cyp1a2 Hck Lipa Rc3h1 Lamp3 Gprasp3 Szt1 Csf2rb Cftr Nmnat2 Trex1 Itgb6 Tie1 Snx5 Crhr1 Dkc1 Nos2 Clic5 Man1a2 Morf4l1 Cldn18 Selenon Anp32b Rspo2 G3bp1
Pdgfa Sftpb Sp6 Neurod1 Tgfb2 Ltbp4 Gyg1 Agrn Cav2 Ap3b1 Hey2 Eln dde Ssr3 Adamts2 Plxnd1 Foxc2 Mmp14 Stk40 Bid Celsr3 Slc2a10 Igf1 Gak Sp3
Adamts18 Syk Bloc1s6 Hells Xrcc2 Lpl Ctsk Cdk10 Wwtr1 Cebpa Pkdcc B4galt1 Fut8 Efemp2 Ahr Spag17 Loxl1 Errfi1 Slc32a1 Lrp2 Kdm6a Lhx4 Socs1 Cby1 Tab1
Psen1 Bmper Th Ror2 Wnt7b Sc5d Hoxc Ada Fbln5 Ace2 Crb3 Smpd3 Mapk8ip3 Ptger4 Bmpr2 Emb Phf14 Dppa4 Zmynd10 Tmtc3 Kif5a S1pr3 Hps1 Fubp1 Robo1
Pth1r Aff4 Tomm5 Nfib Gad1 Slc5a3 Hyal3 Tom1l2 Slc12a5 Apoe Hsd11b1 Nisch Atp7a Npc1 Cyld Dok7 Vamp5 Nedd4l Upk1a Fbxw8 Dhcr7 Pecam1 Inpp5d Hat1 Kcnq2
Sftpd Lpcat1 Dpp4 cab Lfng Copa Raf1 Clec1b Crebbp Sgpl1 Grem1 Hmgb1 Adgrf5 Stac3 Smpd1 Col2a1 Mnx1 Kl Pdgfra
